SCX (Homo sapiens): relations recorded in curated interaction databases

SCX interacts with MYF5 (IntAct/BioGRID) [PMID 32296183]; NCK2 (IntAct/BioGRID) [PMID 32296183]; SOX9 (BioGRID) [PMID 19828133]; TCF3 (BioGRID) [PMID 9050988]; TCF4 (IntAct/BioGRID) [PMID 32296183].